Organism: Drosophila melanogaster
Source: Gene Ontology annotations
Aspect: biological process
Evidence codes: IMP mutant phenotype; IPI physical interaction

Genes annotated directly (2):
- clu (clueless): involved in, IPI with RpL7A PMID:26834020
- bdwf (bedwarfed): involved in, IMP PMID:37047316

Further genes annotated to more specific terms (13):
CG11123, LTV1, Nmd3, mbo, Nup160, Mys45A, eIF6, Ns3, CG10903, emb, Ran-like, Ran, Ns2

GO term: ribosome localization
A process in which a ribosome is transported to, and/or maintained in, a specific location.
Identifier: GO:0033750
Parent terms: is a organelle localization
Child terms with annotated genes: ribosomal subunit export from nucleus (13)
